# mononeuropathy

Organism: Danio rerio
Source: Alliance of Genome Resources disease annotations
Evidence codes: IEA electronic annotation

A neuropathy that is characterized by damage to a single nerve, which results in loss of movement, sensation, or other function of that nerve.

Associated genes (2):
- gal (galanin and GMAP prepropeptide): marker via orthology, IEA based on Gal (Rno)
- sh3tc2 (SH3 domain and tetratricopeptide repeats 2): implicated via orthology, IEA based on SH3TC2 (Hsa)

Further genes annotated to more specific terms (175):
fubp1 kcnc4 ran apoeb nfkbiab comp ccl35.2 myhz1.1l dbn1 hgfa cyp11a1.2 ccl38.6 tnfa nlgn3a src pcsk5b caspb qars1 casp3a fas slc17a7b rangap1a nts neflb kars1
crcp nos1apa lectin gsk3ba caspa il6 il1b cers2b tlr4ba nmnat1 nlgn2b apoa1b si:dkey-241l7.5 nlgn2a scn5lab capn2a pmp22b cahz ranbp1 si:ch73-208g10.1 zgc:172053 serpine1 grin2bb c3a.1 hmox1a
erbb3b fto cyp17a1 myhz1.3 amigo3 cacna1da pmp22a si:ch211-125e6.5 capn2l slc17a8 si:ch73-383l1.1 pdgfra cnr2 lrp1aa si:dkey-241l7.6 cacna1hb jam3a gdnfb npy erbb2 tnfrsf1b nefmb casp7 bdnf capn2b
snw1 plaub creb1b si:ch211-125e6.14 gc kcnj8 erbb3a cdkn1bb cyp11a1.1 myhz1.2 c3a.2 grin2ba rgs3a cers2a rchy1 si:dkey-241l7.4 grin1a si:ch211-125e6.11 ptafr pcna cav1 sigmar1 jam3b gfra1a si:dkey-63b1.1
capn1 ptn serpinf1 bdkrb2 si:dkey-241l7.2 erbb4b si:dkey-241l7.3 mag trpv1 abcc9 jak1 hsd3b2 si:ch211-125e6.12 ppargc1a casp3b mc4r kcnj11 icam3 cacna1ha crhb oprl1 map2 abcc8b cyp17a2 pcsk5a
gpx3 c3a.4 ttr hmgb1b tnfrsf1a nefla jun agt nf1a egfra cat myhc4 plaua myhb apoea rangap1b hmgb1a mmp9 creb1a gdnfa myhz1.1 fgfr1a casp8 sod1 lrp1ab
elavl4 rpsa sox2 hrh3 bag1 caspbl ccl38.1 fgfr1b il6r il10 myhz2 ccl35.1 si:ch211-125e6.13 erbb4a gfra1b hgfb il1fma ngfrb pdgfrb bloc1s2 slc17a7a rgs4 mtor apoa1a gfra3

Identifier: DOID:1188
Synonyms: mononeuropathies; mononeuropathy multiplex syndrome; mononeuropathy multiplex syndromes
Parent terms: is a peripheral nervous system disease; is a neuropathy
Child terms with annotated genes: mononeuritis (175)
